Organism: Homo sapiens
Source: Enrichr library Rummagene transcription factors
Set type: gene sets mined from supplementary tables of open-access papers
Resource: https://rummagene.com/

Genes (195):
ABHD12B, ADAM17, AFMID, AGMO, AMFR, ANKRD40, ANXA1, APOBEC3B, APOBEC3D, APOBEC3F, APOBEC3G, APOBEC3H, APOL1, APOL2, ASB9, AXL, B4GALT1, BCL10, BGN, BIRC7, BST2, CACNA1A, CARMIL1, CAV1, CAV2,
CD44, CD48, CD52, CD74, CDA, CDC42SE1, CDX1, CDX4, CLDN11, CLDN4, CLEC2D, CNOT9, COL1A1, COL1A2, COL6A3, CPNE8, CRABP1, CRB2, CRYBA4, CRYBB1, CSRP1, CTSK, CXCL14, CYP26A1, DES,
DLK1, DLX5, DLX6, DOCK5, DSC2, DSP, EDN3, EGFLAM, EIF2S3, EIF2S3B, EIF5A, EIF5AL1, ELF3, EPCAM, EPPK1, EYA3, F3, FAM76A, FANCD2, G0S2, GCA, GIGYF1, GIMAP5, GLIPR1, GOLIM4,
HCK, HES7, HLA-DQB1, HLA-DQB2, HNF4A, HNRNPH1, HOXB1, HOXB13, HOXB9, HRH2, IAH1, IGDCC4, IGF2, IQGAP3, KANK4, KCNE5, KCNJ2, KLHL30, KLK1, KRT19, LEFTY2, LGALS12, LHX2, LPIN3, LRRC75A,
LYSMD1, MAL2, MALL, MBOAT1, MDM4, MEST, MGLL, MMP23B, MNDA, MSI1, MSX1, MYL9, NFASC, NHSL1, NPSR1, NUDT19, NUP155, OAS1, OCIAD2, P3H2, PAQR7, PDE1A, PDLIM1, PER2, PGAM2,
PI16, PKP3, PLAU, POSTN, PPP3CA, PTPRR, PTPRS, PYHIN1, R3HDM2, RASGEF1B, RASSF3, RGS13, RHOF, RIN2, RNF135, RNF212, RREB1, RSPO3, RUNX2, S100A11, S100A14, S100A2, S100A3, SBSPON, SDC4,
SDR16C5, SERPINB9, SFN, SKIDA1, SLC2A4, SLC7A4, SOST, SOX11, SP5, SPC24, SPINT1, SPINT2, STC1, STK17B, STRA6, TBX15, TCEA3, TCTN2, TDRD12, TFF3, TH, TIMP3, TMEM176A, TMEM176B, TNFRSF18,
TNFRSF4, TNNI3, TOR1AIP2, TRH, TRIM59, TSPAN1, TSPYL1, TSPYL6, TUBA4A, TWIST1, UBB, VAMP8, VSNL1, WIPF3, WNT5A, WNT5B, XYLT2, ZBTB32, ZC3H4, ZPLD1

Gene list: PMC6987220-41467 2020 14312 MOESM5 ESM.xlsx-P53 Spheres-9 Names TP53
Study: PMC6987220
